# VSIVgp2

Organism: Mus musculus
Source: miEAA, miRTarBase mature

microRNAs (3):
mmu-miR-146a-5p, mmu-miR-93-5p, mmu-miR-378a-5p
